Organism: Mus musculus
Source: miEAA, miRWalk GO mature

microRNAs (26):
- mmu-miR-15a-5p
- mmu-miR-449a-5p
- mmu-miR-26a-5p
- mmu-miR-17-5p
- mmu-miR-149-5p
- mmu-miR-1a-3p
- mmu-miR-30e-5p
- mmu-miR-146a-5p
- mmu-miR-124-3p
- mmu-miR-196a-5p
- mmu-miR-19b-3p
- mmu-miR-362-5p
- mmu-miR-136-5p
- mmu-miR-758-3p
- mmu-miR-425-5p
- mmu-miR-145a-5p
- mmu-miR-195a-5p
- mmu-miR-122-5p
- mmu-miR-301b-3p
- mmu-let-7b-5p
- mmu-miR-155-5p
- mmu-miR-210-3p
- mmu-miR-451a
- mmu-miR-16-5p
- mmu-miR-27a-3p
- mmu-miR-223-3p

microRNA set: GO0045444 fat cell differentiation
